Organism: Homo sapiens
Source: Harmonizome dataset GO Biological Process Annotations 2023
Set type: biological process
Association: gene-biological process associations from curated gene annotations
Measurement: association by literature curation

Genes (51):
CEP55 CHMP3 KIFC1 CHMP7 MIS12 VPS4B CENPE CDCA8 CDCA5 CHMP2A KIF14 CUL3 CDT1 CHMP6 CHMP1A DCTN2 CHMP4A CCNB1 SPDL1 KIF22 CHAMP1 PINX1 BECN1 KIF2C RRS1
EML4 ANKRD53 MAD1L1 BOD1 CDC23 KPNB1 NUP62 NUF2 ZW10 RAB11A CENPC CHMP5 SEH1L MAPRE1 PIBF1 VPS4A PDCD6IP CHMP1B CHMP2B EML3 RMDN1 NUDC KIF18A CHMP4C NDC80
PSRC1

Gene set: mitotic metaphase plate congression
The cell cycle process in which chromosomes are aligned at the metaphase plate, a plane halfway between the poles of the mitotic spindle, during mitosis. (Gene Ontology, GO_0007080)
Link: http://amigo.geneontology.org/amigo/term/GO_0007080
